Organism: Caenorhabditis elegans
Source: Alliance of Genome Resources curated wild-type expression

Genes expressed here (3):
- egl-18 (Putative transcription factor egl-18): (Nematoda Life Stage, in situ reporter) PMID:11532911
- elt-6 (Transcription factor elt-6): (Nematoda Life Stage, in situ reporter) PMID:11532911
- ten-1 (EGF-like domain-containing protein;Teneurin-1;Tox-GHH domain-containing protein): (Nematoda Life Stage, in situ reporter) PMID:15936327

Structure: ABplppaapa
embryonic cell
Identifier: WBbt:0006205
Parent terms: is a embryonic cell
